Organism: Canis lupus familiaris
Source: Gene Ontology annotations
Aspect: biological process
Evidence codes: IBA biological aspect of ancestor; IEA electronic annotation

Genes annotated directly (5):
- ATP11A (ATPase phospholipid transporting 11A): involved in, IEA
- PRELID1 (PRELI domain containing 1): involved in, IEA
- GBA2 (glucosylceramidase beta 2): involved in, IEA
- TLCD2 (TLC domain containing 2): involved in, IBA; IEA
- TLCD1 (TLC domain containing 1): involved in, IBA; IEA

Further genes annotated to more specific terms (57):
VMP1, SERINC5, SLC66A2, ATP8A1, ATG9B, SERINC3, ATP8B1, ABCB4, PLSCR4, LOC100688853, ATP9A, PITPNM2, A0A8I3PMR6, PLSCR1, ABCA7, LOC486082, ATP9B, ANO4, ABCC1, TMEM41B, XKR7, ATP8A2, CDC50A, ANO9, PLSCR5,
LOC119873296, ATP11C, ABCA1, XKR8, LOC611901, RFT1, CDC50C, MFSD2A, PITPNA, ABCA4, PITPNM3, FASLG, ANO6, ATP10D, CLPTM1L, TRIAP1, ANO7, ATP8B4, TRPC5, ARV1, ATP8B2, ATP11B, A0A8I3NRR9, ATP10B, A0A8I3MJC5,
ABCB1, ATP10A, PLSCR3, PITPNB, CDC50B, LOC486036, XKR4

GO term: regulation of membrane lipid distribution
Any process that modulates the proportions or spatial arrangement of lipids in a cellular membrane.
Identifier: GO:0097035
Parent terms: is a membrane organization; is a regulation of biological quality
Child terms with annotated genes: lipid translocation (56); regulation of phospholipid translocation (2); regulation of plasma membrane sterol distribution (1)
